Organism: Homo sapiens
Source: Gene Ontology annotations
Aspect: biological process
Evidence codes: IBA biological aspect of ancestor; IDA direct assay; IEA electronic annotation; ISS sequence or structural similarity; NAS non-traceable author statement; TAS traceable author statement

Genes annotated directly (19):
- PSMB6 (proteasome 20S subunit beta 6): involved in, NAS PMID:31473102
- PSMA5 (proteasome 20S subunit alpha 5): involved in, NAS PMID:31473102
- NFE2L2 (NFE2 like bZIP transcription factor 2): involved in, IDA PMID:19424503
- PSMA2 (proteasome 20S subunit alpha 2): involved in, NAS PMID:31473102
- PSMB7 (proteasome 20S subunit beta 7): involved in, NAS PMID:31473102
- PSMB2 (proteasome 20S subunit beta 2): involved in, NAS PMID:31473102
- PSME4 (proteasome activator subunit 4): involved in, NAS PMID:31473102; ISS; IBA; IEA
- PSMA6 (proteasome 20S subunit alpha 6): involved in, NAS PMID:31473102
- PSMB1 (proteasome 20S subunit beta 1): involved in, NAS PMID:31473102
- PSMB4 (proteasome 20S subunit beta 4): involved in, NAS PMID:31473102
- PSMA3 (proteasome 20S subunit alpha 3): involved in, NAS PMID:31473102
- PSMB3 (proteasome 20S subunit beta 3): involved in, NAS PMID:31473102
- PSMB5 (proteasome 20S subunit beta 5): involved in, NAS PMID:31473102; TAS
- PSMA1 (proteasome 20S subunit alpha 1): involved in, NAS PMID:31473102
- PSMA4 (proteasome 20S subunit alpha 4): involved in, NAS PMID:31473102
- ENC1 (ectodermal-neural cortex 1): involved in, IDA PMID:19424503; IBA
- MIDN (midnolin): involved in, IDA PMID:37616343
- PSMA7 (proteasome 20S subunit alpha 7): involved in, NAS PMID:31473102
- PSMB10 (proteasome 20S subunit beta 10): involved in, TAS

Complexes and other annotated entities (2):
- PA200-20S single-capped proteasome: involved in, NAS PMID:31473102
- PA200-20S-PA200 double-capped proteasome complex: involved in, NAS PMID:31473102

GO term: proteasomal ubiquitin-independent protein catabolic process
The chemical reactions and pathways resulting in the breakdown of a protein or peptide by hydrolysis of its peptide bonds that is mediated by the proteasome but do not involve ubiquitin.
Identifier: GO:0010499
Parent terms: is a proteasomal protein catabolic process
